Set: cfhr3
Organism: Homo sapiens
Source: Harmonizome dataset GeneRIF Biological Term Annotations
Set type: biological term
Association: gene-biological term associations from literature-supported statements describing functions of genes
Measurement: association by literature curation
complement factor H-related 3. The protein encoded by this gene is a secreted protein, which belongs to the complement factor H-related protein family. It binds to heparin, and may be involved in complement regulation. Mutations in this gene are associated with decreased risk of age-related macular degeneration, and with an increased risk of atypical hemolytic-uremic syndrome. Alternatively spliced transcript variants encoding different isoforms have been found for this gene. [provided by RefSeq, Oct 2011] (NCBI Entrez Gene Database, 10878)

Genes (9):
- C3 (complement C3)
- CD46 (CD46 molecule)
- CFH (complement factor H)
- CFHR1 (complement factor H related 1)
- CFHR3 (complement factor H related 3)
- CFHR4 (complement factor H related 4)
- CFI (complement factor I)
- GSTT1 (glutathione S-transferase theta 1)
- UGT2B17 (UDP glucuronosyltransferase family 2 member B17)
